Organism: Homo sapiens
Source: Harmonizome dataset Pathway Commons Protein-Protein Interactions
Set type: interacting protein
Association: protein-protein associations from low-throughput or high-throughput protein-protein interaction data
Measurement: association by data aggregation

Genes (101):
ACTA2 ACTG2 ACTN2 ACTN3 AKAP9 CALD1 CALM1 CAMK2A CAMK2B CAMK2D CAMK2G CNGA1 CNGB1 CPLX1 DES DLG4 DMD GRIN1 GRIN2A GRIN2B GRIN2C GRIN2D ITGA1 ITGB5 LMOD1
MYBPC1 MYBPC2 MYBPC3 MYH11 MYH3 MYH6 MYH8 MYL1 MYL12B MYL2 MYL3 MYL4 MYL6 MYL6B MYL9 NEB NEFL NFATC1 NFATC2 NFATC3 PLA2G4A PPFIA1 PPFIA2 PPFIA3 PPFIA4
PPP3CA PPP3CB PPP3R1 PRKACA PRKCA PRKCB PRKCD PRKCZ PXN PYGB PYGL PYGM RAB3A RASGRF1 RASGRF2 RASGRP1 RASGRP2 RASGRP4 RHO RIMS1 SLC17A7 SLC35E1 SNAP25 SORBS1 SORBS3
STX1A STXBP1 SYT1 SYT5 TCAP TLN1 TMOD1 TNNC1 TNNC2 TNNI1 TNNI2 TNNI3 TNNT1 TNNT2 TNNT3 TPM1 TPM2 TPM3 TPM4 TRIM27 TSPOAP1 TTN UNC13B VAMP2 VCL
VIM

Set: MCOLN1
mucolipin 1. This gene encodes a memberof the transient receptor potential (TRP) cation channel gene family. The transmembrane protein localizes to intracellular vesicular membranes including lysosomes, and functions in the late endocytic pathway and in the regulation of lysosomal exocytosis. The channel is permeable to Ca(2+), Fe(2+), Na(+), K(+), and H(+), and is modulated by changes in Ca(2+) concentration. Mutations in this gene result in mucolipidosis type IV. [provided by RefSeq, Oct 2009] (NCBI Entrez Gene Database, 57192)
Link: http://www.ncbi.nlm.nih.gov/gene/57192
